Organism: Danio rerio
Source: FishEnrichr library GO Biological Process 2018
Set type: genes annotated to a Gene Ontology biological process

Genes (23):
chrnb1 chrnb4 cacna1ab chrnb3a chrna6 chrnb2 chrnb5b chata chrna1 chrna5 si:ch211-105f12 chrnb5a chrnd chrng LOC101884918 chrna3 chrne chrnb1l chrna4b si:ch211-176g13 si:ch73-287m6 rimbp2b chrnb3b

Gene set: neuromuscular synaptic transmission (GO:0007274)
